Disease: Saethre-Chotzen Syndrome
Species: Homo sapiens
Database: DisGeNET, all sources
UMLS: C0175699
Class: Disease or Syndrome

Score 0.3 or more (3):
- TWIST1 (twist family bHLH transcription factor 1)
- FGFR2 (fibroblast growth factor receptor 2)
- FGFR3 (fibroblast growth factor receptor 3)

Score below 0.1, mostly text-mined (27):
- NEUROD1 (neuronal differentiation 1)
- TCF12 (transcription factor 12)
- BGLAP (bone gamma-carboxyglutamate protein)
- RUNX2 (RUNX family transcription factor 2)
- EFNB1 (ephrin B1)
- HTC2 (hypertrichosis 2 (generalized, congenital))
- CASP2 (caspase 2)
- CASP3 (caspase 3)
- CASP9 (caspase 9)
- FGFR1 (fibroblast growth factor receptor 1)
- GLI3 (GLI family zinc finger 3)
- LEP (leptin)
- MSX2 (msh homeobox 2)
- PRKN (parkin RBR E3 ubiquitin protein ligase)
- PIK3CA (phosphatidylinositol-4,5-bisphosphate 3-kinase catalytic subunit alpha)
- PIK3CB (phosphatidylinositol-4,5-bisphosphate 3-kinase catalytic subunit beta)
- PIK3CD (phosphatidylinositol-4,5-bisphosphate 3-kinase catalytic subunit delta)
- PIK3CG (phosphatidylinositol-4,5-bisphosphate 3-kinase catalytic subunit gamma)
- ROS1 (ROS proto-oncogene 1, receptor tyrosine kinase)
- SPP1 (secreted phosphoprotein 1)
- HAND2 (heart and neural crest derivatives expressed 2)
- HDAC9 (histone deacetylase 9)
- POSTN (periostin)
- ADIPOR1 (adiponectin receptor 1)
- MUL1 (mitochondrial E3 ubiquitin protein ligase 1)
- ADIPOR2 (adiponectin receptor 2)
- CBLL2 (Cbl proto-oncogene like 2)
